Organism: Rattus norvegicus
Source: Rat Genome Database disease ontology annotations
Evidence codes: ISO sequence orthology; ISS sequence or structural similarity

Genes annotated directly (16):
- Cntnap1 (contactin associated protein 1): ISO from ClinVar
- Col6a3 (collagen type VI alpha 3 chain): ISO from ClinVar PMID:27854218; ISS from MouseDO
- Crppa (CDP-L-ribitol pyrophosphorylase A): ISO from ClinVar PMID:24033266
- Fkbp14 (FKBP prolyl isomerase 14): ISO from ClinVar PMID:22265013
- Inpp5k (inositol polyphosphate-5-phosphatase K): ISO from ClinVar PMID:25741868
- Lama2 (laminin subunit alpha 2): ISO from ClinVar PMID:18700894
- Lmna (lamin A/C): ISO from ClinVar PMID:10939567
- Neb (nebulin): ISO from ClinVar PMID:25741868
- Pms2 (PMS1 homolog 2, mismatch repair system component): ISO from ClinVar PMID:25741868
- Pomgnt1 (protein O-linked mannose N-acetylglucosaminyltransferase 1 (beta 1,2-)): ISO from ClinVar PMID:25741868
- Pomt1 (protein-O-mannosyltransferase 1): ISO from ClinVar PMID:17878207
- Pomt2 (protein-O-mannosyltransferase 2): ISO from ClinVar
- Ryr1 (ryanodine receptor 1): ISO from ClinVar PMID:18813041; ISO from ClinVar PMID:25741868
- Selenon (selenoprotein N): ISO from ClinVar PMID:27854218
- Tspan1 (tetraspanin 1): ISO from ClinVar PMID:15466003
- Ttn (titin): ISO from ClinVar PMID:25741868

Further genes annotated to more specific terms (36):
Col12a1, B4gat1, Ddx3x, Rxylt1, Col6a1, Elac2, Hmgcs1, Col4a2, B3galnt2, Bet1, Fkrp, Dpm3, Large1, Atm, Col4a1, Trip4, Cacnb1, Gmppb, Pomk, Dag1, Pomgnt2, Aadac, Tp53, Acta1, Dok7,
Bche, Gosr2, Nog, Col6a2, Itga7, Lama1, Chkb, Aqp4, Gys1, Celsr1, Fktn

Disease: congenital muscular dystrophy
A muscular dystrophy that is characterized by diminished muscle tone (hypotonia), progressive muscle weakness and degeneration (atrophy), abnormally fixed joints, spinal rigidity, and delays in reaching motor milestones such as sitting or standing unassisted.
Identifier: DOID:0050557
Synonyms: CMD
Parent terms: is a physical disorder; is a muscular dystrophy
Child terms with annotated genes: Walker-Warburg syndrome (21); congenital muscular dystrophy with rapid progression (1); congenital muscular dystrophy with cataracts and intellectual disability (1); megaconial type congenital muscular dystrophy (1); rigid spine muscular dystrophy 1 (6); congenital merosin-deficient muscular dystrophy 1A (6); congenital muscular dystrophy due to integrin alpha-7 deficiency (2); congenital muscular dystrophy due to LMNA mutation (1); congenital myasthenic syndrome 10 (2); muscular dystrophy-dystroglycanopathy (18); MUSCULAR DYSTROPHY, CONGENITAL, WITH OR WITHOUT SEIZURES (1); Congenital Muscular Dystrophy, Davignon-Chauveau Type (1); Collagen VI-related Myopathy (6)
